# protein deglycosylation

Organism: Saccharomyces cerevisiae S288C
Source: Gene Ontology annotations
Aspect: biological process
Evidence codes: IDA direct assay; IMP mutant phenotype

The removal of sugar residues from a glycosylated protein.

Genes annotated directly (2):
- PNG1 (peptide-N4-(N-acetyl-beta-glucosaminyl)asparagine amidase): involved in, IDA PMID:10831608; IMP (part of ERAD pathway) PMID:25497214; IMP (has input EPS1; has input SNG1; has input MMM1; has input ASI3) PMID:27433019
- RAD23 (Rad23p): involved in, IDA PMID:20016784

Further genes annotated to more specific terms (3):
- MNL1 (alpha-1,2-mannosidase MNL1)
- PDI1 (protein disulfide isomerase PDI1)
- MNS1 (mannosyl-oligosaccharide 1,2-alpha-mannosidase)

Identifier: GO:0006517
Synonyms: glycoprotein deglycosylation
Parent terms: is a glycoprotein metabolic process; is a protein modification process
Child terms with annotated genes: protein deglycosylation involved in glycoprotein catabolic process (3); protein demannosylation (2)
